GO term: perinucleolar compartment
Species: Bos taurus
Database: Gene Ontology annotations
Description: The perinucleolar compartment (PNC) is a subnuclear structure associated with, but structurally distinct from, the nucleolus. The PNC contains large amounts of the heterogeneous nuclear ribonucleoprotein complex (hnRNP) called hnRNP 1 (PTB). Many RNA binding proteins as well as RNA polymerase III transcripts are highly enriched in this compartment. PTB and pol III transcripts are required for the integrity of the PNC.
Identifier: GO:0097356
Synonyms: perinucleolar region
Parent terms: is a cellular anatomical structure; part of nuclear lumen
Aspect: cellular component
Evidence codes: IEA electronic annotation

Genes annotated directly (3):
- PDCL3 (phosducin like 3): located in, IEA
- EPPK1 (epiplakin 1): located in, IEA
- SORL1 (sortilin related receptor 1): located in, IEA
